Set: Glyoxylate and dicarboxylate metabolism
Species: Saccharomyces cerevisiae
Database: YeastEnrichr library KEGG 2019
Set type: genes taking part in a curated pathway

Genes (30):
ACO1, ACS1, ACS2, AGX1, BNA7, CIT1, CIT2, CIT3, CTA1, CTT1, DAL7, ERG10, FDH1, GCV1, GCV2, GCV3, GLN1, GOR1, ICL1, ICL2, IRC15, LPD1, MDH1, MDH2, MDH3,
MLS1, PCS60, SHM1, SHM2, TDA10
